Organism: Homo sapiens
Source: Harmonizome dataset DisGeNET Gene-Disease Associations
Set type: disease
Association: gene-disease associations curated from genetic association studies
Measurement: genetic association by data aggregation from genome-wide association and other genetic association studies

Genes (12):
NOTCH3, VEGFA, RPSA, ADD1, BRAP, PCSK9, APOE, ADIPOQ, IMPA1, ACE, MTHFR, RNF213

Gene list: Intracranial Atherosclerosis
Link: https://www.disgenet.org/browser/0/1/0/C0751007
